Organism: Rattus norvegicus
Source: Gene Ontology annotations
Aspect: biological process
Evidence codes: IBA biological aspect of ancestor; IEA electronic annotation; IMP mutant phenotype; ISO sequence orthology; ISS sequence or structural similarity

Genes annotated directly (12):
- Pop7 (POP7 ribonuclease P/MRP subunit): involved in, IBA; IEA
- Trmt1l: involved in, IEA; IBA
- Pop5 (POP5 ribonuclease P/MRP subunit): acts upstream of or within, ISO | involved in, IEA
- Ssbl1 (small RNA binding exonuclease protection factor La like 1): involved in, IMP PMID:12049746; IBA; ISO
- Trdmt1: involved in, IBA
- Fars2 (phenylalanyl-tRNA synthetase 2, mitochondrial): involved in, ISS; IEA; ISO
- Ssb (small RNA binding exonuclease protection factor La): involved in, IMP PMID:12049746; IBA; ISO
- Thg1l (tRNA-histidine guanylyltransferase 1-like): involved in, ISS; IEA; ISO
- Tsen2: involved in, IBA
- Adat1 (adenosine deaminase, tRNA-specific 1): involved in, IBA; IEA; ISO
- Nsun2 (NOP2/Sun RNA methyltransferase 2): involved in, ISO
- Trmt1: involved in, IEA; IBA

Genes annotated directly: involved in, IEA (20):
Ctu1 Dus1l Dus2 Dus3l Dus4l Elac2 Ftsj1 Mettl1 Mto1 Pop4 Prorp RNaseP_nuc Rpp30 Rpph1 Trit1 Trmt10c Trmt13 Trmu Tyw1 Zbtb8os

Further genes annotated to more specific terms (93):
- AABR07005588.1
- Aars1 (alanyl-tRNA synthetase 1)
- Adat3 (adenosine deaminase, tRNA-specific 3)
- Alkbh1 (alkB homolog 1, histone H2A dioxygenase)
- Alkbh8
- Ankrd16 (ankyrin repeat domain 16)
- Bcdin3d (BCDIN3 domain containing RNA methyltransferase)
- Cdk5rap1
- Cdkal1
- Clp1 (cleavage factor polyribonucleotide kinase subunit 1)
- Ctu2 (cytosolic thiouridylase subunit 2)
- Dalrd3 (DALR anticodon binding domain containing 3)
- Ddx1 (DEAD-box helicase 1)
- Dtwd1 (DTW motif tRNA-uridine aminocarboxypropyltransferase 1)
- Dtwd2 (DTW motif tRNA-uridine aminocarboxypropyltransferase 2)
- Elac1 (elaC ribonuclease Z 1)
- Elp1 (elongator acetyltransferase complex subunit 1)
- Elp2 (elongator acetyltransferase complex subunit 2)
- Elp3 (elongator acetyltransferase complex subunit 3)
- Elp4 (elongator acetyltransferase complex subunit 4)
- Elp5 (elongator acetyltransferase complex subunit 5)
- Elp6 (elongator acetyltransferase complex subunit 6)
- Gtpbp3 (GTP binding protein 3)
- Hsd17b10 (hydroxysteroid (17-beta) dehydrogenase 10)
- Kti12 (KTI12 chromatin associated)
- Lcmt2 (leucine carboxyl methyltransferase 2)
- LOC100911093
- Mettl2a
- Mettl6
- Mettl8
- Mocs3 (molybdenum cofactor synthesis 3)
- Mpst (mercaptopyruvate sulfurtransferase)
- Mtfmt (mitochondrial methionyl-tRNA formyltransferase)
- Nat10 (N-acetyltransferase 10)
- Nsun3 (NOP2/Sun RNA methyltransferase 3)
- Nsun6 (NOP2/Sun RNA methyltransferase 6)
- Osgep (O-sialoglycoprotein endopeptidase)
- Osgepl1 (O-sialoglycoprotein endopeptidase-like 1)
- Pop1 (POP1 ribonuclease P/MRP subunit)
- Ptcd1 (pentatricopeptide repeat domain 1)
- Pus1 (pseudouridine synthase 1)
- Pus10 (pseudouridine synthase 10)
- Pus3 (pseudouridine synthase 3)
- Pus7 (pseudouridine synthase 7)
- Pusl1 (pseudouridine synthase like 1)
- Pyroxd1 (pyridine nucleotide-disulphide oxidoreductase domain 1)
- Qng1 (Q-nucleotide N-glycosylase 1)
- Qtgal (queuosine-tRNA galactosyltransferase)
- Qtman (queuosine-tRNA mannosyltransferase)
- Qtrt1 (queuine tRNA-ribosyltransferase catalytic subunit 1)
- Qtrt2 (queuine tRNA-ribosyltransferase accessory subunit 2)
- Rpp14 (ribonuclease P/MRP subunit p14)
- Rpp21 (ribonuclease P subunit p21)
- Rpp25 (ribonuclease P/MRP subunit p25)
- Rpp38 (ribonuclease P/MRP subunit p38)
- Rpp40 (ribonuclease P/MRP subunit p40)
- Rpusd1 (RNA pseudouridine synthase domain containing 1)
- Rpusd2 (RNA pseudouridine synthase domain containing 2)
- Rpusd4 (RNA pseudouridine synthase D4)
- Rtcb (RNA 2',3'-cyclic phosphate and 5'-OH ligase)
- Rtraf (RNA transcription, translation and transport factor)
- Sars1 (seryl-tRNA synthetase 1)
- Sepsecs
- Slc35f2 (solute carrier family 35, member F2)
- Tarbp1
- Thada (THADA, armadillo repeat containing)
- Thumpd1 (THUMP domain 1 NAT10 acetyltransferase adaptor)
- Thumpd3
- Tprkb (Tp53rk binding protein)
- Trmo
- Trmt10a
- Trmt10b
- Trmt112
- Trmt44
- Trmt5
- Trmt6
- Trmt61a
- Trmt9b
- Trnt1
- Trpt1
- Trub1 (TruB pseudouridine synthase family member 1)
- Trub2 (TruB pseudouridine synthase family member 2)
- Tsen15
- Tsen34
- Tsen54
- Tslig2
- Tyw2
- Tyw3 (tRNA-yW synthesizing protein 3 homolog)
- Tyw5 (tRNA-yW synthesizing protein 5)
- Urm1 (ubiquitin related modifier 1)
- Wdr4
- Wdr6 (WD repeat domain 6)
- Yrdc (yrdC N(6)-threonylcarbamoyltransferase domain containing)

GO term: tRNA processing
The process in which a pre-tRNA molecule is converted to a mature tRNA, ready for addition of an aminoacyl group.
Identifier: GO:0008033
Synonyms: tRNA maturation
Parent terms: is a RNA processing; is a tRNA metabolic process
Child terms with annotated genes: tRNA splicing, via endonucleolytic cleavage and ligation (12); tRNA modification (90); tRNA 3'-end processing (9); mitochondrial tRNA processing (15); tRNA 5'-end processing (16)
